Gene list: 3,4-Dihydroxymandelaldehyde (HMDB06242)
Species: Homo sapiens
Database: Enrichr library HMDB Metabolites
Set type: enzymes and proteins linked to a metabolite
Resource: http://www.hmdb.ca/downloads

Genes (11):
ALDH3B1 ADH1B MAOA MAOB ADH5 ALDH3A1 ALDH1A3 ADH1A ADH7 ALDH3B2 ADH1C
